Disease: Sorsby's fundus dystrophy
Species: Rattus norvegicus
Database: Alliance of Genome Resources disease annotations
Description: A hereditary retinal dystrophy that is characterized by loss of central vision as a result of macular disease by the fourth to fifth decade and peripheral visual loss in late life, and that has material basis in autosomal dominant inheritance of heterozygous mutation in the TIMP metallopeptidase inhibitor 3 (TIMP3) gene on chromosome 22q12.
Identifier: DOID:0090114
Synonyms: Fundus Dystrophy, Pseudoinflammatory, of Sorsby; Macular Dystrophy, Hemorrhagic; SFD; Sorsby fundus dystrophy; TIMP3-RELATED CONDITION; TIMP3-RELATED DISORDERS
Parent terms: is a autosomal dominant disease; is a macular degeneration; is a hereditary retinal dystrophy
Evidence codes: IEA electronic annotation

Associated genes (1):
- Timp3 (TIMP metallopeptidase inhibitor 3): implicated via orthology, IEA based on TIMP3 (Hsa), Timp3 (Mmu)
